ZNF324B (zinc finger protein 324B)
Homo sapiens, ChEA3 tissue library, urinary

Content: genes co-expressed with the factor in samples of this tissue

Co-expressed genes (300):
C19orf48P, HES7, RP11-475E11.9, RP11-109L13.5, NMNAT1P5, CTD-2554C21.1, AL022578.1, RFESD, RFPL4AP1, REXO1L12P, IGLVIV-65, U91328.2, PMS2P7, RP11-493E3.2, Z95114.7, CH17-39B16.2, TMC5, AC004066.2, OR52J2P, RP11-262M14.2, USP12PX, RPL12P39, AD000671.6, ZSWIM2, DIRC1,
PPP1R26P4, SPATS1, GXYLT1P2, RP11-49P4.7, ABCB5, RP11-540D14.8, FGF6, PMS2P2, AC104389.2, RPS3AP41, FAM221B, RP4-808O4.2, CUL1P1, LA16C-306E5.1, AC005559.3, RP11-342F17.2, BPIFA3, RP11-24M17.5, RP11-257K9.8, RP11-76E16.2, CYLC1, SAXO1, RP11-66N5.2, CTD-2192J16.24, SNHG32,
RBM14-RBM4, RP11-119H12.5, RP11-584P21.4, RP3-468K18.7, CENPCP1, HSPE1P5, RP4-575N6.2, SETP5, RP11-529A4.12, RP3-407E4.3, MARK2P6, CTD-2560C21.1, MTND2P16, H2BC6, RAC1P1, RP11-1099M24.8, TRAV13-2, AP000857.2, RP11-481H12.1, RP5-890O15.3, AL358852.1, CTC1, AC009517.2, PAGE4, RP11-435I10.5,
RP11-701H24.9, OPALIN, C2CD4B, ETV2, H3C6, ZBED8, MTND4LP30, ZNF75A, WRAP53, GOLGA6B, DBP, C19orf67, ZNF628, AC078899.3, UST, RP11-236P24.1, TCF3P1, CTD-2006C1.13, SUMO2P17, CTD-2553L13.7, CLDND2, MAGED4, UBAP2, RP11-210K20.6, KNCN,
RP11-201K10.3, CBX3P9, SEPTIN7P9, CYP11B2, H2BC7, RPL21, MADCAM1, RBMX, RP11-178C3.8, LIN37, Z83313.1, COQ10BP2, HOXD12, HES5, H2BC15, EEF1A1P33, C12orf57, RP11-345J4.3, RP11-229P13.27, AC104389.1, FAM90A17, RPE65, SCAND3, GNL3, TPMTP1,
H4C9, RPL23A, RP11-490H24.5, RP11-54F2.1, PABPC1P12, LNP1, FSCB, CTD-2515H24.1, PROCA1, TTC33, HSPB3, KLF4P1, RPL21P120, MRPL55, C17orf78, RP11-618N24.1, RP11-196G11.1, NOP58, AC004980.7, ZNF565, BLTP3A, FDXACB1, ANKRD34A, NDUFS7, CYB5D2,
CTD-3222D19.2, TEX22, RP11-1084J3.1, SLC22A10, SHF, AC010522.1, FAM86GP, SDR42E2, HTATSF1P1, H2AC8, CSKMT, RP11-259P6.3, C19orf44, RTL1, TRO, DEFA3, CCAR1, HOXA10-HOXA9, TMEM107, H4C15, AC004386.4, CASP5, AC018892.9, DKC1, MAB21L1,
RPL31P58, PDGFRL, RP11-628J14.1, TBX5, HYAL3, TBC1D23, INHBC, HPGDS, HOXB1, FSD2, MRPS28, ZNF575, MAPK9, FUT7, NPIPB7, GPR62, CH17-270A2.2, TMEM253, PITX2, CSRP3, CTD-2105E13.6, CRYZP2, ZNF566, ING1, AOC4P,
ATRIP, CCNL1, CDC5L, SLC16A14, CTD-2021A8.2, FCGR2A, RHOQP2, AC000089.3, BRME1, RANBP1, FAM163B, RP11-255B23.1, FASTKD4, H2BC10, C17orf67, FCF1P5, RP11-383F6.1, RP11-564A8.4, FP325331.1, MPL, TMPRSS5, UBQLN4P1, NEK8, PRDM8, ASB2,
MORN5, DDTP1, CDNF, AMYP1, ZNF8-ERVK3-1, AC037459.4, CTA-351J1.1, IL17D, MXRA5Y, RP11-380I10.2, H3C11, RP3-468K18.5, MYBPH, AQP10, RABGGTB, H3C10, IGSF9B, SLU7, RIMBP3B, RP11-446H18.1, CCNK, RP11-211G3.2, AKAP3, BIN3, RP11-397J20.1,
SNHG33, POP4, RP13-228J13.5, CFAP77, FERP1, C10orf105, CTD-3148I10.9, ZNF540, RAP2CP1, H2AC25, TTC23, ACTL10, H2AC12, RP1-34B20.21, RP11-729L2.2, LRRC37A3, CEP83, RP11-424C20.2, DCLRE1C, GTF2IRD1P1, H2BC21, PELO, COMMD3-BMI1, CETN3, CTD-3092A11.1,
PHB2, BOLA1, ADAM1A, WIF1, ZNF235, DPY19L2P3, SLC15A5, H2BC8, SPATA32, SUGP1, EFCAB8, RP5-994D16.12, CCT6B, H2AC17, NOP56, BORCS6, SKIDA1, ZBED8L, HMGB3P22, RP11-302B13.1, QRICH1, MYF6, SLC38A6, IFT57, ZNF586
